HAND2 (heart and neural crest derivatives expressed 2) (part 2 of 3)
Homo sapiens, GTRD 20.06

Method: at least one ChIP-seq meta-cluster of the factor in the promoter, -1000 to +100 bp from the transcription start site

Bound genes, continued:
TFAM, RAB7A, RN7SL531P, MIR3130-2, H2AC4, WFIKKN1, HEMK1, METTL2A, MIR4639, LOC101927143, ENSG00000256904, ZNF484, SLC36A1, REXO5, AFF4-DT, LIMS1-AS1, ANGPT2, TRAPPC2L, MT-TR, MYL11, GLIDR, TNFRSF10B, LINC00869, GLRA1, ENSG00000133961,
ENSG00000280321, RIIAD1, ENSG00000218173, TCF4-AS1, LINC00467, LINC01563, MZF1, ARHGAP17, SLC15A4, MITD1, ILKAP, STAU2-AS1, B4GALNT2, STK36, LDLRAD3, PLAT, LINC01562, PLAC1, TMEM72-AS1, NRXN1, BECN1, LINC00269, ZFAND4, AP001267.2, C14orf180,
AVPR2, ARHGEF12, ENSG00000279829, HSD17B11, AC008572.1, LINC02321, EBAG9, SLC12A8, PNO1, COASY, ENSG00000215288, ENSG00000243022, AC016556.1, PLPP5, PBX1-AS1, SNX9-AS1, ENSG00000253623, PROKR2, POLR3E, ENSG00000236411, VPS26B, WDR36, GSDMA, LRBA, KIF6,
ARHGEF9, SCRN1, WAPL-DT, MOK, TNNI1, TMEM201, SLC5A6, AC010198.1, ETFDH, POLR3H, ADRM1, RN7SL736P, NARS1, RNVU1-6, USP3, IGDCC3, BBS7, HNRNPL, LINC00852, PALMD, FGF14, AZU1P1, ROGDI, LRRC27, RNU6-433P,
JMJD1C, RARA, ENSG00000231916, CHERP, TMEM51-AS1, CARS2, ENSG00000223734, SIL1, FIBCD1, PTPN13, LINC01322, B3GALT9, TRIM65, GPBAR1, LOC124902479, LINC01484, ENSG00000267245, CRMP1, LINC02623, AOX1, SERTAD3, STK32C, ANKIB1, LOC124902623, NFYB,
MT-TQ, SPOCK2, SMG6, LOC124900240, SATB1, SAMD11, PPP3CA-DT, AC025280.1, NCALD, LINC02271, SLC39A11, H3P18, NGRN, MIR4681, LINC02052, TIAM1, MIR4790, TRAIP, HSD17B7, KLF13, ST18, ZC3HAV1L, ENSG00000224505, LRIT2, TBC1D31,
FIRRM, NOC2LP1, COPS4, AL355075.3, OGDH, IRF2BPL, GLB1L, AP003400.1, SYNPO2, TNFAIP1, LOC105376060, BAIAP2, ALDH1A2, AC068196.1, SETD3, ENSG00000267751, CRYBA2, TMEM233, ENSG00000278918, GLB1, KBTBD3, TMEM138, JAK1, PRKCH, FTH1,
AC020611.2, KIF5B, CRIP2, FGGY, STAMBPL1, ZC3H6, MBP, AP1B1, ENSG00000230295, AL157413.1, DICER1-AS1, AAAS, URGCP, GALNT14, EIF4EBP3, TOB1, UFL1, APRT, DYM, FNIP1, LOC101927702, PCSK6, LINC01654, CD55, ARHGEF3,
AL360219.1, KIAA1191, ADGRB2, CDKN2D, ARPC3, ECE2, CFAP73, GS1-278J22.2, AC072062.1, TCHP, LOC101927608, UNC5C, MKRN1, SESN2, PABIR3, TNIK, ENSG00000228261, LOC105374655, GGACT, WWP2, HECW2-AS1, ANK2-AS1, AGK, ENSG00000256825, MVD,
RAB11B, TSPAN17, E2F4, AP001432.1, EPS8L1, PRKAR2A, CHCHD2P1, WDR19, ATP1A1, ENSG00000280354, RHOC, SMAD1, ANKEF1, MAP2K1, OTUD6B, GMPR, ENPP4, VPS33B, AC068724.1, LAMTOR2, SLC4A8-AS1, KLC1, RNA5SP531, C11orf96, AGFG1,
CDC42SE1, ENSG00000226041, AFG3L1P, ST6GALNAC2, RNVU1-28, CRY1, IFRD1, BCAN-AS2, WDR90, ENSG00000063587, GRID2, PIKFYVE, SLU7, ADRA1D, MKLN1, CACNG2, MT-CO1, RNA5SP233, AC011369.1, AL445307.1, LAX1, AP001046.1, ENSG00000258086, CYP2C23P, SYNRG,
TBL1X, MFSD11, LRATD1, PUM1, AC129915.3, STK32A, ENSG00000282097, DNAH2, ABLIM2, TPI1P2, TLX2, ELK1, ENSG00000228175, SLC44A1, ASCC2, ARMCX4, TMPRSS3, TRAJ13, BSN, LINC01549, DDX52, PSME3IP1, AL392183.1, PRRT4, SLC75A1,
LAMC1, RTKN, FAR2-AS1, MAP3K6, ZKSCAN8, ETNK1, NDRG2, ABI2, RSRP1, ZNF649, LRP4-AS1, USPL1, ACVR1, EPCAM, SERPINB8, SPOCD1, EMILIN1, LINC02288, RASSF1-AS1, PLPPR5, NAGK, SCUBE1-AS1, ENSG00000178882, B3GAT1-DT, AVIL,
ANAPC5, AC010273.3, FZD3, RABGAP1L, MIR4458HG, MRPL58, OTUD5, TNNI2, ENSG00000233367, FAM117A, KMT2A, RN7SL346P, ZBED5, KRT19, MAK16, ZNF195, STAG3L5P, EBPL, RUNDC3A, AL117335.1, TRPM1, RNFT2, ELANE, LINC00654, MIR95,
ENSG00000273712, AUTS2, CRADD, GPBP1, MAP4, ZDHHC4, MED14, MARCHF5, ENSG00000267662, CD81-AS1, PTPRN, MCEE, CBLL1, ENSG00000233484, GHITM, AC087289.2, HFE, ENTREP3, STON2, ENSG00000259720, SRCAP, MIX23, MCHR1, RNU1-2, PKIA,
AC025283.2, MAB21L3, TDRG1, LINC02613, LHPP, PDK2, LOC730668, RN7SL147P, SNORA80A, DEPTOR, H2BC15, LINC00662, IKBKG, ANKRD11-AS2, PLTP, ENSG00000233825, ENSG00000263212, LOC100996437, SLC7A11-AS1, CHD2, MAP1LC3B2, NFE2, AC044849.1, TMEM120A, ASXL1,
ZNRF3, PARVG, RPS6KA2-IT1, ENSG00000254732, ZNF451, AC112484.1, ENSG00000250546, ENSG00000267583, FOSL2, KANK4, MGRN1, ALG3, AC079298.2, FSCN1, PARN, LOC102546299, ELL2, CAPN5, MFNG, LINC02614, BBIP1, AC099753.1, AC005921.2, H3P21, PARP10,
KIF5A, ENSG00000250979, SPMAP2L, ENSG00000152926, CFAP61, LOC100507250, LINC01104, CCSER1, PITPNM2, METTL16, ENSG00000279049, ENSG00000223797, SCAND1, STAB2, FANK1, CEP126, AC008764.7, PLCB2, SWSAP1, AL049612.1, XRCC3, BCAR1, LSM7, LUM, HIF1AN,
AL162400.1, AL592431.1, RPL36AL, SFRP1, SFPQ, MT-TA, GRAMD1B, ENSG00000241098, CELF1, MAP3K15, ENSG00000278865, PEPD, RNA5SP63, FNIP2, USP31, PRC1, ZNF491, ZNF500, CHGA, BCL7B, MXI1, ZFR, SRSF7, RNU6-1037P, AC093206.1,
ABAT, ENSG00000200895, AC023794.5, RGS5, ZNF319, AL137804.1, ENSG00000215878, PKD1L2, RAI1, SYNE1, TRAF2, REPIN1, HSPB7, ENSG00000270313, RAB6C-AS1, KLHDC1, SGTA, MBNL3, DNAJB2, NBN, ARHGAP4, FAM3C, TRBV6-4, LIMS1, KDM2B,
DCLK3, CARTPT, BIRC7, CYRIB, ENSG00000264057, WDR1, GLIPR1L1, DPY19L2P3, SLC12A2-DT, SLC35E4, NAV2-AS4, MIR3142HG, RPS2P31, TBC1D10B, ST6GAL1, ENSG00000272192, TRAJ23, ZNF69, LOC400748, TTC16, TTC19, LINC01011, LINC03146, CLEC2D, KIF21A,
NANOS1, GALK2, NR2F6, NAA80, HIP1, PRKCSH, PPM1L, TFRC, FAM222A, PRKN, AC005786.2, ALDH3B2, RPL12P20, H3C10, KIAA0586, C1orf185, ENSG00000270859, DBNDD1, LINC02097, GRB2, AL034428.1, PPP1R3E, HS3ST3B1, ZMYND8, LINC02661,
LINC02412, ENSG00000267140, ZMIZ2, NRXN2, DIRAS2, RN7SL2, RAPGEF4, HDAC4, PDXK, EIF4G1, LINC01310, WDR33, GRHPR, AC091965.1, RPL5, LINC01471, SLC38A2, LINC01300, DDX1, ODAM, ATG16L2, ENSG00000240520, ZNF219, ZNF439, WDR35,
SYT14, KNSTRN, ARHGAP26, NCKAP1, OAF, GARNL3, MT2A, CNGB1, CD2AP, WASHC5-AS1, ZNF563, PLCD1, MIR7111, SMG1P3, ENSG00000249206, CHADL, LNX1-AS2, HSDL2, ENSG00000178636, MZT2B, AJAP1, NDC80, SYNE3-AS1, SHD, AL161772.1,
LOC105369167, UCHL3, SATB2-AS1, AL008721.2, SHC1, RAB23, MTA2, AC005280.1, PARP1, VPS53, NRP2, CHRNA7, ENSG00000237137, ENSG00000280303, TMEM88, AL353699.1, PSME3, PPP1CB, LINC01643, HDAC10, PDCL3, PDE9A, RAB14, DRG2, COX17,
LOC124900316, SCG5, CFLAR-AS1, DOCK5, KANSL1L, SLC29A1, CREBL2, SEC22A, ANK1, PPP1R11, TRMT1L, RAD9A, SLC7A14, MIR4999, DIXDC1, CXADR, TXNDC15, AC015802.4, RPL13AP11, AC106754.1, AC104506.1, VPS13D, SPECC1, AQP1, BMP1,
DR1, LIG4, AC098850.2, DNAJC18, LINC02348, CDS1, JAKMIP2, VPS35L, RACGAP1, LMAN1L, ENSG00000213368, ZBTB18, IPO11, SMIM45, TOM1L1, LINC01194, DNAJB4, AC106028.2, NOS1, MAFK, FKRP, WDR70, ALPK2, TAOK1, NOL3,
GABBR2, ZNF354B, ENSG00000270443, LCP1, SECISBP2L, ENSG00000279656, LINC02028, RABGEF1P1, LINC02706, ENSG00000256594, TBC1D4, NHEG1, ZNF107, FBXO6, LINC02980, DNAJB1, TAMM41, ENSG00000267475, NECTIN3, BCDIN3D-AS1, SSR3, NTRK1, FMO1, LOC105373643, NEU1,
RN7SL181P, CLIC4, ENSG00000245322, AKIP1, EP300, ERI2, MAP3K2, LINC02753, MIR3678, CUX1, IFT140, KCNK3, ZNF470-DT, ZSWIM4, EIF3A, QPRT, FAM229B, CREB3L4, FADD, AC092634.4, DPP6, AC010969.1, LINC02848, POLR2H, AL161729.2,
CFAP20, GJB3, THEM5, UCK2, ZFYVE26, GNB2, ENSG00000272834, ENSG00000259080, GSPT1, NFASC, RBP3, MPZ, SLC26A6, AC010745.4, TMEM237, ZNF213-AS1, CCNQ, CIRBP, LINC01999, ADGRB1, ZNF687-AS1, C2CD2L, PTRH1, RBKS, ENSG00000253852,
MRPL49, GPI, NIPA2, SNHG25, MCAM, KRT9, TSEN2, MIR23A, ZNF785, MRPS30, SKP2, IKZF5, ENSG00000106540, VPS4B, ENSG00000279584, INMT-MINDY4, ODF2, HSPA2, AC110769.2, FLRT1, YAE1, PCNX2, LOC122455340, FBXO31, CAMLG,
HIP1R, AL390294.1, PPP6R1, AMY2A, PDZRN3, ZBTB1, CREB5, ALDOA, RN7SL692P, FBXW7, GLS, PAXBP1-AS1, ENSG00000197182, ENSG00000282975, SDC2, ENSG00000233858, RPSA, DYNLT3, CABLES1, SNX29, CEP104, COL11A1, CRTAP, CLK2, ZNF468,
GRAP2, ANKRD53, DLX6, EIF3D, METTL2B, RBAK, MIEF1, ZNF609, FZR1, KLHL26, KCNT2, LGR5, CHRM1, ELL, ENSG00000259929, AC007497.1, DLGAP2, CENPQ, ZNF267, ZNHIT2, ZFHX3, USP41P, DNAJC24, SYT6, ZNF223,
ENSG00000236094, IMPG1, TTC13, ENSG00000224928, AGGF1, AC131254.2, ENSG00000234509, TMEM184A, RBPMS, ARHGAP18, NEURL1, C4orf36, MGC16275, PCBD2, THAP4, SIK2, ENSG00000237453, LOC101927344, AC074135.1, ARL15, ENSG00000270578, ECH1, MIA3, ABCC8, DBP,
AC096536.2, COQ10B, DPYSL5, MYH9, SERPING1, ELMOD2, THADA, ENSG00000257426, CAPN15, E2F8, ADAM17, HMOX2, SNORA24, RPP40, TOLLIP, RRAGB, PGM3, ENSG00000256347, LINC02846, ENPP2, SLC1A5, TRAJ26, NECTIN1-AS1, ADAM22, METTL25B,
ETNK1-DT, RNU6-813P, H3C4, CLCN3, AC137834.2, KSR1, PTPN12, AC111182.1, LINC02112, ENSG00000247317, INO80, HMGB1, LOC124904154, CEP63, ENSG00000270997, DNASE1L1, FGL1, ERAP1, STK11, AC005013.1, ENSG00000279221, TRIM55, VMA21, AL160006.1, SOD1,
DHCR7-DT, COX10, RNY3P11, NME4, ANKRD44, PCDHGC3, AC245014.3, PARP3, ANKRD10, HABP2, MIR199A2, SLC2A8, HELB, PARL, SEC24D, AP3M1, ENSG00000260352, COLGALT1, MDGA1, KCNG1, TRIB3, BHLHE40, SLC16A6, SIRT6, TMEM38A,
HDX, MIR100HG, SLC6A12, ZNF490, LOC124900275, ATRAID, FMNL3, PICART1, IVD, CCDC117, DYRK3-AS1, RN7SL794P, AL162311.3, NQO2-AS1, ANKDD1B, TENT5B, ENSG00000235128, MT-TW, THSD7A, RNA5SP486, INTS13, AC010205.1, PLCD3, SELENOH, MFSD8,
SCLY, CXXC1, TCF12, ENSG00000266904, UQCRH, TUBB3, MAN1B1, SNRPB, TRAF5, CCNG2, UPP2, ITGAV, KCTD7, ENSG00000176268, VWA5B2, LOC124900198, TAF10, THRAP3, TMPPE, CUEDC1, GBA1, ENSG00000205622, LRRC8A, ENTPD1-AS1, FCRL3-AS1,
PRCP, AC008705.2, AURKA, ENSG00000283623, LOC124902995, BEX1, AKR1E2, VWA5A, MINDY4, TMEM87B, B3GAT3, GK5, MIIP, ZNF443, ZNF681, MAP1B, TTC27, SCD, DHX35, SLC35E2B, AL162391.1, Metazoa_SRP, CBFA2T3, ZNF142, EPB41L2,
USP39, TTC28, TRAPPC11, ENSG00000260565, ZNF331, MIR193BHG, AC010745.2, CHRNA1, FRMD3, ENSG00000188002, TRPM3, LINC00957, SHQ1, ALDH8A1, ENSG00000283245, MRPL41, SLC26A11, PRKRIP1, AMPD2, ENSG00000280016, MAB21L2, C10orf90, AKAP12, TOMM20, CRTC3,
TUBA1A, ENSG00000261884, CCDC83, MRPS23, SYN3, ZNF146, FKBP15, LHFPL5, COX10-DT, SLC46A3, MRPL34, UBA7, IARS2, GTF2A1, MTF2, ARIH2, H4C13, KAT7, LDLR, MEIS1, PLA2G6, ASIC4, CCDC74B, AL590666.3, ENSG00000265342,
MEIS3, ENSG00000262691, ENSG00000253335, ENSG00000214145, SOX9-AS1, GABRB3, ENSG00000255921, ZCCHC8, RPS5P5, CYTH1, NDUFV3, VMP1, MIR6504, COG1, SUGCT-AS1, SETX, F3, AL133355.1, ZNF888, TMED7, SLC27A5, ARID2, ST8SIA6-AS1, ENSG00000230992, TOP2B,
CDKAL1, RIOK2, SESN1, FUT8, CFAP45, CILP, LOC105375050, AL513314.1, ENSG00000272663, CHKB-CPT1B, BICD1, NCOA7, UNCX, SWT1, ENSG00000237053, AC137590.2, ANKRD16, OR6S1, BAALC, LINC02202, LOC124904535, MAB21L1, ACTL6B, LITAF, PDE1C,
LRRC37A3, DDC-AS1, BEST1, GPSM3, AC211433.2, TCF4, SRCAP-AS1, NR4A2, AL020997.2, MYH9-DT, SNX3, LINC02357, CDKL1, SCAF1, TLR7, LAMA5, PYURF, LINC02525, IL2RB, LY6K, EXOC4, CDKN1B, RN7SL58P, ENSG00000246250, LINC02730,
DNAJB5-DT, KRT15, USP53, DMPK, AC125603.1, CDC14B, MMP2, ENSG00000233491, IQCE, RGMB-AS1, SLC6A2, TIPIN, TNIP2, ENSG00000279613, USP47, PSMG1, TREX1, C19orf81, PTK7, PFDN4, ZNF26, CD81, CHKB, ENSG00000230482, RRM2B,
ALKBH3-AS1, MIR3154, HYAL3, AC125603.3, RNU6-335P, TMCC2, RN7SL3, ENSG00000244560, ITM2C, ADGRG1, ZNF892, KIF2C, AC107373.2, EIF4A3, RPS18P7, TP53BP1, NIFK, ZFPM1-AS1, SIRT1, GUSB, GPER1, ENSG00000229046, ENSG00000238166, MTMR3, PLXND1,
TARS2, TSPAN32, ENSG00000253455, ACLY, LINC01762, SNORD14E, PTPA, ELF2, DNAJB12, KAZN, NTF4, RSRC2, SYT8, AC100791.3, CALM1, ERGIC1, CFAP410, ZNF251, HMGN4, RSU1, RPH3A, OAZ2, DYM-AS1, ANKUB1, TFDP2,
LRRC17, ENSG00000281039, NID2, TMEM204, FAM240B, ENSG00000279865, MRPL38, USP9X, ESYT3, DNAJC12, P4HB, KATNIP, MTRES1, FAM169A, ACTA2, CPNE4, PAPSS1, CSNK1G1, SLC25A51, UBE2J1, MRRF, SMPD1, SEMA4F, LURAP1L-AS1, STAG2,
ACKR2, SBNO1, AC005597.1, AC068205.1, INTS2, RTL5, TRA2B, ZFAT, ENSG00000259433, NAIF1, SEPTIN9, ENSG00000278144, DLAT, MIR6821, INMT, AL512408.1, LOC124906551, AL137856.1, SNORD56B, ENSG00000261092, SGK2, SNORA80D, AC005972.3, AGO2, RNF168,
SOCS2, CNTN4, RNF25, RNU2-32P, ENSG00000225155, PDCD6, NAP1L1, MIR4289, LPIN1, TEAD4, AC121761.2, LINC01260, ENSG00000254789, ENSG00000227615, TRAF3IP2, ZHX2, ENSG00000271526, LOC124900535, PANK2, GTF2I, GDAP2, OTULIN-DT, IL1R1, AC012588.1, PLXNC1,
HNRNPR, LOC101929698, PTPRS, PCBP4, LOC124900430, HCFC2, CNOT10, KRIT1, FLOT1, IFI27, CDIP1, ENSG00000270775, ENSG00000158169, TFEB, KLHL13, ATOSB, MRTFB, TRAPPC3L, RN7SL258P, NUMBL, FZD2, DMTF1, ZNF235, SLC38A2-AS1, AC134312.6,
ENSG00000279329, MVB12A, MON1A, CRTC1, CCDC162P, CT75, ZNF684, HM13, MIF, CCT3, NR3C1, EFHB, SEMA6A-AS1, ENSG00000257847, EZH2, MRPL17, STK11IP, LRCH1, HMGB4, AC026688.2, SIPA1, H2AC15, DLL3, PPFIA3, NECAB3,
HERC3, MNT, ENSG00000275001, ENSG00000279283, HEXD, LINC02762, AL691403.2, ENSG00000279569, ELMO1, BEX3, MORN4, NUDT19, AC015977.2, RN7SL743P, NKAIN4, EFEMP2, ARMC9, CPLX2, ZNF668, ENSG00000220831, AC127002.2, UBE2T, GRIP1, ENSG00000264689, ERN1,
ENSG00000256810, INPP1, ING5, ERCC1, ADGRD1, SORBS2, EXD2, FAM53A, IDH1, NPHP1, LINC02593, AL022323.2, DGAT2L6, AF111169.1, ENSG00000254192, GPCPD1, POPDC3, AC091946.2, TTC39A, SHF, SLC25A12, MIR4308, LOC100506444, SLC35D1, SAMHD1,
ENTHD1, NFKB1, LMO1, YJU2B, P2RX1, ZBTB20, CRISPLD1, SVIL, PPP1R35, COLEC11, INPP5A, TBC1D1, AL162726.1, PKP4, AP002360.3, ENSG00000258531, MYO15A, NDUFV1, SFTPB, ENSG00000257767, FADS3, ZFP37, IBTK, DCUN1D3, FAM43A,
ACTN1, FASTK, AOAH, WNT5A, KCNB1, UBE2F-SCLY, LINC02534, MIR548V, SYCP2, ZBTB40, TEX19, LINC03009, GCDH, GCHFR, LRRC75B, SLCO3A1, TSC22D1, RBM18, LINC00907, ZSWIM7, NHLH1, LDB2, FABP3, FAM124B, AC009152.1,
RPP25L, ARHGAP12, AC022367.1, AC026620.1, ENSG00000254699, ANK3, LINC00967, GALNTL5, TAC3, CAST, SIRT2, LOC124902076, SH2B2, UNC119, AP2A2, MTSS1, MYRF, GPAM, PRICKLE2-AS1, GFPT2, ENSG00000271918, RN7SK, HK2, GOLGA5, ENSG00000273432,
TMTC1, PIGC, RALGPS1, LOC101927018, C2orf68, ROR1-AS1, NDST1, WDR81, LINC02734, NELFE, AC005041.3, STMN4, SPTB, TARBP2, ZNF692, SKA2, BRSK2, RARS1, GTF3C2-AS2, AL023803.3, NSA2, ANO3, NHERF2, RN7SL260P, ENSG00000254979,
RUNX1T1, MIR3126, MBIP, SLC35B4, RBMS3-AS3, APOL2, LPIN2, PCBP2, ATG4C, LINC00373, AC010280.1, ADAM15, RNY1P5, CEP131, UBQLN4, ANKRD18B, KIDINS220, STRC, ENSG00000249741, SOAT1, ENSG00000148362, TOP1, NUMA1, PROSER3, LINC01635,
LINC02831, ARHGAP42, KCTD15, ENSG00000257680, LOC100128079, ACTA2-AS1, AC109464.2, ATP13A1, ARFIP1, H4C3, RN7SL473P, LINC00642, VTCN1, ENSG00000266969, EMC4, LINC02985, TNKS, UBC, NR4A1, WNT9B, PPFIBP1, SPIN4, SH3TC2, AGTR1, CDH22,
SLC48A1, ENSG00000229723, AC068418.1, GNAQ, YTHDF1, ZNF43, CPSF6, CAB39L, Z82214.1, INKA2, DISC1, TCEANC2, PPP1R21, PRR12, ENSG00000279971, SNHG31, UBE2F, MPPED2, MT-ND1, MAZ, MATCAP1, MIR4670, PIGP, ENSG00000249572, CHRNA2,
AC092440.1, TMEM255A, DHRS2, ZNF565, CPA2, CD63, MIR548F3, AL513304.1, RADIL, PDE8A, GLE1, ENSG00000253688, ATP2C1, SPAST, ENSG00000273701, SEPTIN3, ZNF3, ENSG00000253072, ENSG00000235636, CNOT12, UICLM, RBM27, DYNLT2, TMEM126B, BCKDHA,
ENSG00000231906, PLEKHG3, ENSG00000243024, PKMP3, NAPA, PCID2, LINC02026, SEMA6A, SSTR5, LINC00189, CCBE1, ZNF283, ACOT8, GRIP2, SNHG20, ZBTB38, CPNE8, ENSG00000259799, NKAP, RNU6-1129P, FRG1HP, LOC124904242, AL671710.1, ENSG00000249453, SSUH2,
EXOC2, CAPRIN2, MTCO3P12, ENSG00000231909, LINC01271, ANKRD20A11P, PDGFRB, FAM204A, MB, PAN2, ENSG00000262879, ZBED11, SEPTIN8, ENSG00000170919, ENSG00000256725, DTNB, PRKD3, TAF15, PCNX1, TM9SF1, KDM2A, WDR55, CDKL2, ENSG00000267174, MAMSTR,
CLDND2, PFN2, SYNJ1, AP5Z1, RPS15AP23, AC000372.1, SORBS1, ENSG00000229766, FRG2GP, AC093627.7, ASPHD1, JARID2, VSTM2A, FLT3LG, ZNF644, ENSG00000259269, ETFBKMT, RPL19, EIF2A, AL035420.3, RN7SKP272, TMEM101, AC051619.4, AC022146.2, LINC01102,
RIMS2, LINC01431, ACSS3, ENSG00000223475, LOC101929408, WDHD1, PROSER2-AS1, ENSG00000229758, ENSG00000224888, TACC2, CBX5, PLEKHM1P1, ENSG00000279412, KAT2B, MIR4269, CCDC124, GIGYF2, ENSG00000227706, MT-TC, SLC22A2, ENSG00000279096, RTN4R, AL049796.1, AC018904.2, RNA5SP31,
DIRC3, CDH11, LOC105372165, ENSG00000233672, RNA5SP283, ZNF326, TMTC2, ENSG00000196295, MIR2113HG, AC242426.3, LINC01770, TEAD3, NOMO1, AC108516.1, BRD4, BNIP2, DLG2, HAGHL, ENSG00000238290, ATOH8, VPS37B, ZNF503, CTNNAL1, COL24A1, ENSG00000259171,
MECR, PGBD1, AC124067.2, TARID, FRAT1, PTCHD4, AC114928.1, ENSG00000248528, LINC00385, ENSG00000226965, NAMPTP1, ENPP3, ERVK3-1, TBX6, LARS2, DAOA-AS1, DIABLO, VAC14, ENSG00000235944, AC087521.1, ASPM, HEBP2, ENSG00000279526, USP28, MUS81,
MROH6, PCGEM1, TRAJ25, METTL3, DHRS3, GNAS, ZNF184, IGFN1, CCDC85C, MLF2, BCAT1, LAMA4, DIPK1B, RNVU1-14, ADGRL1, RPS26, AL133343.1, RPL29P29, LEO1, PIERCE1, ZNF821, NR1H3, PROCA1, AC008738.1, UBE2Q1,
ENSG00000275198, C20orf141, LOC124905134, ENSG00000220446, AC007728.3, RTF1, DSTNP2, ENSG00000223768, ZDHHC7, PLCXD2, C7, NEK3, TIMM44, ENSG00000215448, SLC18A3, ELN, SSBP2, POC1B-GALNT4, ENSG00000279322, MYO9B, ENSG00000250603, PROX1, RIBC1, PPARGC1A, LINC01278,
AP3B1, COPS5, SEPTIN11, AC092675.1, P3H3, LINC03011, EHMT1, TRABD2B, SPOP, NAV2, PRR11, CPNE3, PCK2, FXYD2, NECAP1, RAB36, COPB2-DT, ENSG00000234323, PDE4D, RCC2, KCNAB2, TTLL6, ENSG00000279337, PPP2R5E, LOC112268198,
GUK1, GPR146, DPF3, AL627171.1, AC073050.1, GTF2B, MTHFD2, ENTPD8, AC008080.2, ISCU, AC087854.1, ACTN2, MBD6, ENSG00000250330, NUDT9, MTCH1, CC2D2B, RCOR3, GFAP, FNBP4, GVINP2, CBFA2T2, FAU, PGBD4, H4C5,
LINC02056, SUCNR1, MINDY2, PEX6, PNMA2, POGK, KALRN, NTN3, POLR2K, SRA1, BRK1, NR1D2, MIR22HG, MAPK8IP1, TSHZ2, BARD1, ZNF440, SELENOW, GZF1, AC079070.1, NDUFAF6, ANKRD24, AL139807.1, SIAH1, CDK18,
IFT122, KCNMA1, STC2, SDCCAG8, SLC25A42, LINC02987, RSPRY1, CTNNB1, NIPAL1, VCL, RCBTB2, CACNA2D4, RSPH14, ENSG00000260081, RIPOR3, CNNM4, ENSG00000249406, LINC01275, LOC101929460, FGFR4, PALLD, TEC, ENSG00000260170, CDH8, BTBD1,
LBR, C11orf65, DRGX, MORF4L1, ZNF799, LYPD5, WFDC3, GPATCH3, MYO5C, FAAP20, ILK, CALCA, AC144450.1, C2orf42, ENSG00000263293, ENSG00000279476, CFAP161, PERM1, LOC100288637, MIR375, HSPB8, C1GALT1, CHRDL2, TLE3, SLC9A5,
ADAMTS12, ATG12, AC012313.9, SNORD104, RAB30, TG, RWDD1, PEX11B, AC105265.4, RPL27P3, ZNF521, BCL11A, CAPN1, DLGAP1-AS6, FAXDC2, RGS9, LINC02863, ENSG00000279878, DLG1, GALNT13, LAMP5-AS1, PPM1J, CARHSP1-DT, SLIT3, COL16A1,
ANTKMT, ALLC, CFAP221, ABLIM1, SEMA3A, AC008750.5, GSTP1, SLC35C1, QRSL1P2, LOC105369728, TMEM14C, NCAM1, RN7SKP110, ENSG00000260430, LOC124900638, PPM1N, CDC42EP3, SYNPR-AS1, SNHG29, CZIB, TYK2, SAMD14, EIF4A1, DAD1, SNAI1,
NAA38, ZNF227, DYNC2I1, TOX3, PIK3R3, RTEL1, TNS2-AS1, TUBA1B, REELD1, RABGEF1, LRRC71, CD40, ZNRF1, PCGF3-AS1, EPHX2, AC104985.2, SLC39A7, SLC25A25, USP48, ABCF1, VWA3B, SFXN3, CLTCL1, C6orf47, ENSG00000279430,
TGFBR1, INPPL1, CSTF3-DT, CDK4, PLEKHF2, PDXDC1, COL11A2, SAG, COXFA4L2, HNRNPDL, ADPRS, SLC19A2, PPM1K, TZMP1, KIF26B, ZNF775, TRBV5-3, ENSG00000272645, SNORD54, LIX1, CCDC86, CT70, ADPRHL1, NMRAL1, RNA5SP30,
SEMA4D, LZTS2, DNPEP, KIF15, CLK1, KAT6B, LAPTM4A, RMND1, TRIM52, ENSG00000223725, SDC1, ENSG00000227755, UBE2H, FHL1, RHOU, KDM4C, ENSG00000236939, FMNL2, NEFM, SCML4, ECE1, CRTC2, AC005972.1, FRZB, BOLA3P4
